# OLVANIL

Organism: Homo sapiens
Source: DGIdb

Targets (6):
- CYP3A4 (cytochrome P450 family 3 subfamily A member 4): DTC
- TP53 (tumor protein p53): DTC
- GPR119 (G protein-coupled receptor 119): agonist; GuideToPharmacology
- TRPV1 (transient receptor potential cation channel subfamily V member 1): activator; GuideToPharmacology
- GMNN (geminin DNA replication inhibitor): DTC
- CYP2D6 (cytochrome P450 family 2 subfamily D member 6 (gene/pseudogene)): DTC
